# liver morphogenesis

Organism: Homo sapiens
Source: miEAA, miRPathDB GO Biological process mature

microRNAs (3):
- hsa-miR-125b-5p
- hsa-miR-128-1-5p
- hsa-miR-320c
